Organism: Homo sapiens
Source: miEAA, NPInter mature

microRNAs (29):
- hsa-miR-10a-3p
- hsa-miR-146a-3p
- hsa-miR-520g-3p
- hsa-miR-296-3p
- hsa-miR-127-3p
- hsa-miR-3143
- hsa-miR-326
- hsa-miR-410-3p
- hsa-miR-568
- hsa-miR-374a-3p
- hsa-miR-548e-3p
- hsa-miR-548a-3p
- hsa-miR-520h
- hsa-miR-218-2-3p
- hsa-miR-7153-5p
- hsa-miR-7-2-3p
- hsa-miR-551b-3p
- hsa-miR-330-3p
- hsa-miR-1249-3p
- hsa-miR-7-1-3p
- hsa-miR-136-3p
- hsa-miR-328-3p
- hsa-miR-297
- hsa-miR-548v
- hsa-miR-2054
- hsa-miR-340-3p
- hsa-miR-146b-5p
- hsa-miR-567
- hsa-miR-10b-3p

microRNA set: ESYT2
